Organism: Homo sapiens
Source: Enrichr library BioPlex 2017
Set type: proteins that physically interact with the named protein or belong to its complex
Resource: http://bioplex.hms.harvard.edu/

Genes (13):
ERGIC3, FPR2, MME, PEX19, SLC15A1, SLC18A1, SLC1A1, SLC22A16, SLC39A9, SLC5A8, SLC6A15, SLC9D1, TRDN

Gene set: PXMP2
